pyridoxine metabolic process
Schizosaccharomyces pombe, Gene Ontology annotations

The chemical reactions and pathways involving pyridoxine, 2-methyl-3-hydroxy-4,5-bis(hydroxymethyl)pyridine, one of the vitamin B6 compounds. Pyridoxal, pyridoxamine and pyridoxine are collectively known as vitamin B6, and are efficiently converted to the biologically active form of vitamin B6, pyridoxal phosphate.

Identifier: GO:0008614
Synonyms: pyridoxine metabolism
Parent terms: is a vitamin B6 metabolic process
Child terms with annotated genes: pyridoxine biosynthetic process (2)
Aspect: biological process
Evidence codes: IBA biological aspect of ancestor

Genes annotated directly (1):
- sno1 (glutamine aminotransferase subunit): involved in, IBA

Further genes annotated to more specific terms (2):
- pdx3 (pyridoxamine 5'-phosphate oxidase)
- snz1 (pyridoxal 5'-phosphate synthase (glutamine hydrolyzing))
